# Tinnitus

Organism: Homo sapiens
Source: Human Phenotype Ontology gene annotations

Tinnitus is an auditory perception that can be described as the experience of sound, in the ear or in the head, in the absence of external acoustic stimulation.

Genes with this phenotype in their diseases (59):
- AIFM1 (apoptosis inducing factor mitochondria associated 1): X-linked hereditary sensory and autonomic neuropathy with hearing loss (OMIM:300614, 12/16)
- AKT1 (AKT serine/threonine kinase 1): Meningioma (ORPHA:2495, very rare)
- ANKH (ANKH inorganic pyrophosphate transport regulator): craniometaphyseal dysplasia, autosomal dominant (OMIM:123000, 1/1)
- ATP1A2 (ATPase Na+/K+ transporting subunit alpha 2): Familial or sporadic hemiplegic migraine (ORPHA:569, occasional)
- ATP2B2 (ATPase plasma membrane Ca2+ transporting 2): hearing loss, autosomal dominant 82 (OMIM:619804, 2/11)
- BAP1 (BRCA1 associated deubiquitinase 1): Meningioma (ORPHA:2495, very rare)
- CACNA1A (calcium voltage-gated channel subunit alpha1 A): episodic ataxia type 2 (OMIM:108500); Familial or sporadic hemiplegic migraine (ORPHA:569, occasional); Familial paroxysmal ataxia (ORPHA:97, frequent)
- CACNA1D (calcium voltage-gated channel subunit alpha1 D): Primary hyperaldosteronism-seizures-neurological abnormalities syndrome (ORPHA:369929, occasional)
- CAV1 (caveolin 1): partial lipodystrophy, congenital cataracts, and neurodegeneration syndrome (OMIM:606721, 1/3)
- CCND1 (cyclin D1): von Hippel-Lindau disease (OMIM:193300, 27/35)
- CLCN2 (chloride voltage-gated channel 2): Familial hyperaldosteronism type II (ORPHA:404, occasional)
- CLCNKB (chloride voltage-gated channel Kb): Gitelman syndrome (ORPHA:358, very rare)
- COCH (cochlin): autosomal dominant nonsyndromic hearing loss 9 (OMIM:601369)
- COQ6 (coenzyme Q6, monooxygenase): Full schwannomatosis (ORPHA:93921, occasional)
- CTSA (cathepsin A): brain small vessel disease 6 with leukoencephalopathy (OMIM:621394, 1/1)
- CYP11B1 (cytochrome P450 family 11 subfamily B member 1): Familial hyperaldosteronism type I (ORPHA:403, occasional)
- CYP11B2 (cytochrome P450 family 11 subfamily B member 2): Familial hyperaldosteronism type I (ORPHA:403, occasional)
- DIABLO (diablo IAP-binding mitochondrial protein): autosomal dominant nonsyndromic hearing loss 64 (OMIM:614152, 12/16)
- DKK1 (dickkopf Wnt signaling pathway inhibitor 1): Arnold-Chiari malformation type I (ORPHA:268882, frequent)
- DSPP (dentin sialophosphoprotein): deafness, autosomal dominant 39, with dentinogenesis imperfecta 1 (OMIM:605594)
- FAS (Fas cell surface death receptor): Vogt-Koyanagi-Harada disease (ORPHA:3437, frequent)
- GLA (galactosidase alpha): Fabry disease (ORPHA:324, frequent)
- GRM1 (glutamate metabotropic receptor 1): spinocerebellar ataxia 44 (OMIM:617691, 3/7)
- HLA-DRB1 (major histocompatibility complex, class II, DR beta 1): Vogt-Koyanagi-Harada disease (ORPHA:3437, frequent)
- JAK2 (Janus kinase 2): Polycythemia vera (ORPHA:729, very frequent)
- KCNJ5 (potassium inwardly rectifying channel subfamily J member 5): Familial hyperaldosteronism type III (ORPHA:251274, occasional)
- KCNQ4 (potassium voltage-gated channel subfamily Q member 4): autosomal dominant nonsyndromic hearing loss 2A (OMIM:600101)
- LZTR1 (leucine zipper like post translational regulator 1): Full schwannomatosis (ORPHA:93921, occasional)
- MFN2 (mitofusin 2): neuropathy, hereditary motor and sensory, type 6A (OMIM:601152)
- MIR96 (microRNA 96): autosomal dominant nonsyndromic hearing loss 50 (OMIM:613074, occasional)
- MYO3A (myosin IIIA): hearing loss, autosomal dominant 90 (OMIM:620722, 24/36)
- NAGA (alpha-N-acetylgalactosaminidase): Alpha-N-acetylgalactosaminidase deficiency type 2 (ORPHA:79280, frequent)
- NF2 (NF2, moesin-ezrin-radixin like (MERLIN) tumor suppressor): Meningioma (ORPHA:2495, very rare); Full schwannomatosis (ORPHA:93921, occasional); Full NF2-related schwannomatosis (ORPHA:637, occasional); 1 more
- OSBPL2 (oxysterol binding protein like 2): autosomal dominant nonsyndromic hearing loss 67 (OMIM:616340)
- P2RX2 (purinergic receptor P2X 2): autosomal dominant nonsyndromic hearing loss 41 (OMIM:608224)
- PDGFB (platelet derived growth factor subunit B): Meningioma (ORPHA:2495, very rare)
- PHEX (phosphate regulating endopeptidase X-linked): X-linked hypophosphatemia (ORPHA:89936, occasional)
- PIK3CA (phosphatidylinositol-4,5-bisphosphate 3-kinase catalytic subunit alpha): Meningioma (ORPHA:2495, very rare)
- PMP22 (peripheral myelin protein 22): Charcot-Marie-Tooth disease type 1E (ORPHA:90658, occasional)
- PRRT2 (proline rich transmembrane protein 2): Familial or sporadic hemiplegic migraine (ORPHA:569, occasional)
- PTPN22 (protein tyrosine phosphatase non-receptor type 22): Vogt-Koyanagi-Harada disease (ORPHA:3437, frequent)
- RRP12 (ribosomal RNA processing 12 homolog): Idiopathic Basal Ganglia Calcification 11 (OMIM:621452, 1/5)
- SCN1A (sodium voltage-gated channel alpha subunit 1): Familial or sporadic hemiplegic migraine (ORPHA:569, occasional)
- SDHA (succinate dehydrogenase complex flavoprotein subunit A): Carney-Stratakis syndrome (ORPHA:97286, frequent)
- SDHB (succinate dehydrogenase complex iron sulfur subunit B): Carney-Stratakis syndrome (ORPHA:97286, frequent)
- SDHC (succinate dehydrogenase complex subunit C): Carney-Stratakis syndrome (ORPHA:97286, frequent)
- SDHD (succinate dehydrogenase complex subunit D): Carney-Stratakis syndrome (ORPHA:97286, frequent)
- SLC12A3 (solute carrier family 12 member 3): Gitelman syndrome (ORPHA:358, very rare)
- SLC39A14 (solute carrier family 39 member 14): hyperostosis cranialis interna (OMIM:144755)
- SLC44A4 (solute carrier family 44 member 4): hearing loss, autosomal dominant 72 (OMIM:617606)
- SMARCB1 (SWI/SNF related BAF chromatin remodeling complex subunit B1): Meningioma (ORPHA:2495, very rare); Full schwannomatosis (ORPHA:93921, occasional)
- SMARCE1 (SWI/SNF related BAF chromatin remodeling complex subunit E1): Meningioma (ORPHA:2495, very rare)
- SMO (smoothened, frizzled class receptor): Meningioma (ORPHA:2495, very rare)
- SUFU (SUFU negative regulator of hedgehog signaling): Meningioma (ORPHA:2495, very rare)
- TERT (telomerase reverse transcriptase): Meningioma (ORPHA:2495, very rare)
- THOC1 (THO complex subunit 1): autosomal dominant nonsyndromic deafness 86 (OMIM:620280, 15/15)
- TMC1 (transmembrane channel like 1): autosomal dominant nonsyndromic hearing loss 36 (OMIM:606705)
- TRAF7 (TNF receptor associated factor 7): Meningioma (ORPHA:2495, very rare)
- VHL (von Hippel-Lindau tumor suppressor): von Hippel-Lindau disease (OMIM:193300, 27/35)

Genes in whose patients this phenotype was looked for and not seen (3):
- ABCC1 (ATP binding cassette subfamily C member 1 (ABCC1 blood group)): hearing loss, autosomal dominant 77 (OMIM:618915, 0/13)
- CCDC50 (coiled-coil domain containing 50): autosomal dominant nonsyndromic hearing loss 44 (OMIM:607453, 0/18)
- LOXHD1 (lipoxygenase homology PLAT domains 1): autosomal recessive nonsyndromic hearing loss 77 (OMIM:613079, 0/7)

Further genes annotated to more specific terms (12):
- FH (fumarate hydratase)
- MDH2 (malate dehydrogenase 2)
- SDHAF2 (succinate dehydrogenase complex assembly factor 2)
- TMEM127 (transmembrane protein 127)
- DNMT3A (DNA methyltransferase 3 alpha)
- SLC25A11 (solute carrier family 25 member 11)
- MAX (MYC associated transcriptional regulator X)
- DLST (dihydrolipoamide S-succinyltransferase)
- KIF1B (kinesin family member 1B)
- NF1 (neurofibromin 1)
- EPAS1 (endothelial PAS domain protein 1)
- RET (ret proto-oncogene)

Identifier: HP:0000360
Synonyms: Ringing in ears; Ringing in the ears
Parent terms: is a Hearing abnormality
Child terms with annotated genes: Pulsatile tinnitus (17)
